Mefenamic Acid
Homo sapiens, Enrichr library IDG Drug Targets 2022

Set type: protein targets of a drug or compound
Resource: https://drugcentral.org/

Genes (12):
- ACHE (acetylcholinesterase (Yt blood group))
- AKR1B1 (aldo-keto reductase family 1 member B)
- AKR1B10 (aldo-keto reductase family 1 member B10)
- AKR1C1 (aldo-keto reductase family 1 member C1)
- AKR1C2 (aldo-keto reductase family 1 member C2)
- AKR1C3 (aldo-keto reductase family 1 member C3)
- CYP2C9 (cytochrome P450 family 2 subfamily C member 9)
- MPO (myeloperoxidase)
- NAPRT (nicotinate phosphoribosyltransferase)
- PTGS1 (prostaglandin-endoperoxide synthase 1)
- PTGS2 (prostaglandin-endoperoxide synthase 2)
- TRPA1 (transient receptor potential cation channel subfamily A member 1)
